Organism: Mus musculus
Source: miEAA, GO Annotations indirect mature

microRNAs (17):
- mmu-let-7b-5p
- mmu-miR-136-5p
- mmu-miR-17-5p
- mmu-miR-210-3p
- mmu-miR-3065-5p
- mmu-miR-31-5p
- mmu-miR-340-5p
- mmu-miR-466d-5p
- mmu-miR-466f
- mmu-miR-466h-5p
- mmu-miR-466i-5p
- mmu-miR-466j
- mmu-miR-466k
- mmu-miR-466l-5p
- mmu-miR-466m-5p
- mmu-miR-466n-5p
- mmu-miR-669m-5p

microRNA set: matrix side of mitochondrial inner membrane (GO:0099617)
